# positive regulation of G1/S transition of mitotic cell cycle

Organism: Rattus norvegicus
Source: Gene Ontology annotations
Aspect: biological process
Evidence codes: IBA biological aspect of ancestor; IDA direct assay; IEA electronic annotation; IMP mutant phenotype; ISO sequence orthology; ISS sequence or structural similarity

Any signaling pathway that increases or activates a cell cycle cyclin-dependent protein kinase to modulate the switch from G1 phase to S phase of the mitotic cell cycle.

Genes annotated directly (18):
- Aif1 (allograft inflammatory factor 1): involved in, ISS; ISO
- Akt1 (AKT serine/threonine kinase 1): acts upstream of, ISO
- Anp32b (acidic nuclear phosphoprotein 32 family member B): involved in, IMP PMID:11162633
- Apex1 (apurinic/apyrimidinic endodeoxyribonuclease 1): involved in, IMP PMID:12730053
- Ccnd2 (cyclin D2): involved in, IBA; ISO
- Crebbp (CREB binding lysine acetyltransferase): involved in, IMP PMID:18496732
- Cul4a (cullin 4A): acts upstream of or within, ISO | involved in, IEA
- Cul4b (cullin 4B): acts upstream of or within, ISO | involved in, IEA
- Cyp1a1 (cytochrome P450, family 1, subfamily a, polypeptide 1): involved in, IDA PMID:14742689
- Ddr2 (discoidin domain receptor tyrosine kinase 2): involved in, IMP PMID:32412792
- Egfr (epidermal growth factor receptor): acts upstream of, ISO
- Kcna5 (potassium voltage-gated channel subfamily A member 5): involved in, IDA PMID:18230363
- Mblac1 (metallo-beta-lactamase domain containing 1): involved in, ISS; IEA; ISO
- Mir208a (microRNA 208a): involved in, IDA (occurs in aorta; part of cellular response to insulin stimulus; occurs in vascular associated smooth muscle cell) PMID:21720271
- Plcb1 (phospholipase C beta 1): involved in, ISS; IEA; ISO
- Rgcc (regulator of cell cycle): involved in, IBA; ISO
- Rpl17 (ribosomal protein L17): involved in, IMP PMID:23065385
- Tert (telomerase reverse transcriptase): involved in, IMP PMID:24376652

Genes annotated directly: involved in, IEA; ISO (7):
Ankrd17, Fgf10, Kmt2e, Rdx, Rptor, Stil, Stox1

Genes annotated directly: acts upstream of or within, ISO (5):
Anxa1, Plrg1, Ube2e2, Mepce, Larp7

Genes annotated directly: involved in, ISO (19):
Rrm1 Pim1 Mir222 Mir214 Lsm11 Mir29a Mir295-1 Adam17 Rrm2 Eif4g1 Cpap Adamts1 Ddx3x Mir295-2 Lsm10 Cpsf3 Mir221 Sass6 Tfdp1

Genes annotated directly: involved in, IBA (5):
Ccne1, Ccne2, Rgccl1, Ccnd1, Ccnd3

Further genes annotated to more specific terms (2):
Mdm2, Mtbp

Identifier: GO:1900087
Synonyms: up regulation of G1/S transition of mitotic cell cycle; up-regulation of G1/S transition of mitotic cell cycle; upregulation of G1/S transition of mitotic cell cycle
Parent terms: is a positive regulation of mitotic cell cycle phase transition; is a positive regulation of cell cycle G1/S phase transition; is a regulation of G1/S transition of mitotic cell cycle
Regulates: positively regulates G1/S transition of mitotic cell cycle
Child terms with annotated genes: traversing start control point of mitotic cell cycle (2)
